Organism: Mus musculus
Source: Gene Ontology annotations
Aspect: biological process
Evidence codes: ISO sequence orthology

Genes annotated directly (3):
- Clp1 (CLP1, cleavage and polyadenylation factor I subunit): involved in, ISO
- Dicer1 (dicer 1, ribonuclease type III): involved in, ISO
- Tarbp2 (TARBP2, RISC loading complex RNA binding subunit): involved in, ISO

GO term: global gene silencing by mRNA cleavage
A posttranscriptional gene silencing pathway that involves the cleavage of mRNAs in a non-gene-specific manner.
Identifier: GO:0098795
Parent terms: is a post-transcriptional gene silencing
